Organism: Homo sapiens
Source: Harmonizome dataset GeneRIF Biological Term Annotations
Set type: biological term
Association: gene-biological term associations from literature-supported statements describing functions of genes
Measurement: association by literature curation

Genes (413):
MSH6 MMS22L USP20 CENPF CCNK DDR2 HSPE1 POLG ADIPOQ MT-ND5 HBM PTBP1 PPARG APP SLC16A5 RUNX2 KCNMA1 VRK1 ARHGAP18 PRDX1 PPM1D PRNP MIR296 NPM1 SLPI
CCP110 ZNF274 HMGA2 RAD52 CCNF PALB2 SLC22A6 SIRT1 CTCF SEC61A1 MELTF COL6A4P2 NAT2 KIF1B MT-TS1 HDGFL1 LAMTOR5 ZSCAN10 RNF168 NLRP7 RNF169 APOE RMI1 DNMT1 VBP1
GTF2I FANCD2 SNCA PTGES3 TRPC2 U2AF2 CBLL1 LIG3 CCNB1 ASF1A EXO1 MUTYH TFAM FRA2H BTG3 OBSL1 PRMT5 TP63 SCGB1A1 PLP1 PHF13 KMT5A PPP6C MX1 DAXX
FADD TREX2 APBA2 EGFR DDX39A MTOR SMC1A TERC PARK3 PRKCZ SDHD GSTT1 IFNA1 TOPBP1 DCLRE1B DDX1 HSPD1 SUV39H1 HLA-B DDX11 SFTPD FKBP6 NEWENTRY ODC1 PRDX5
TSC2 CDK9 CSMD1 EEF1A1 DLX5 RECQL MAPK1 PGR CHD3 CDKN2B-AS1 NIPBL NEUROG3 NUCLEOLIN DRD1 NAA60 BST2 INIP SMAD7 TRIM28 TP73 DTL PLEKHA8 RUBCN GAPDH PML
WEE1 IPMK HMGB1 CUL7 RIGI SMARCAL1 MIRLET7B STK11 QRFP AKT1 KDM3A IPO7 CFTR CHEK2 NUP214 KCNV2 NF2 SPSB1 DDX6 PLAU CHAF1A PNKP APEX1 TP53 PLK1
SENP2 NTHL1 CDH4 H2BC21 WRN RAD51 TOP3A KRT4 SLC22A8 VDR ATM GH2 MIP UBC BUB1 PROX1 KRT1 AGO1 HJURP SETX MAPK8 HRAS NQO1 USP47 DEFB104A
PCBP2 PDE4D PCNA RBBP8 TGM6 PON1 PTGIS EMD RNF212 CABIN1 APOBEC3A RIOX2 GP2 MSH2 RNR2 OTC REST HMGN1 TMLHE PBRM1 MDM2 MEN1 ALDH1L2 AGO2 DDX39B
PARP1 CNTN4 PARK7 IRS3P CLU SHPRH PSEN2 UNG HSPA4 IFNGR1 MT-TL1 MIR27A CD3G U2AF1 NELFE BIRC3 MUS81 NANOG ATRX PTEN DNAH5 CCNA2 SMTNL2 HIRA SETMAR
CDKN1A ESR1 CCL4L1 ATG4A SSB AURKC CA2 MAPKAPK2 MT-TI ALX3 CYP2D6 AICDA MAPK14 ADIPOR1 LGALS3 AATF CDCP1 AFF2 MPG AZF1 RNASE3 UBE2M GATA3 BRD4 PRDM9
TRIP6 CDKN2A UIMC1 MYLK4 EXOC1 FERMT2 NRXN1 ELOB BRCA2 ESCO2 BCL2 H2AX RB1 TEN1 RSRC1 PURA NDST3 INTS3 SYT1 H2AC20 ITPA POLB PPIA NELFCD RPS27
EYS NBN YBX1 RNF8 CR1 RAD18 DLX6 CASTOR1 MAFF TSPY1 HNRNPD SOCS3 CCL3L1 SETD7 MYP3 ATR IRF3 MCPH1 LPA SETDB1 FEN1 APOBEC3G WDR3 TONSL BANF1
NEIL1 IRS2 MECP2 E2F1 CCR5 HLCS PRKAB1 MTHFR TERT SELENOH MAVS SASS6 H19 NCOR1 NEIL2 CDK2 HLA-DQA1 POU5F1 APOBEC3H TTF1 ZRANB3 NUP98 HDAC1 SMARCAD1 HSD11B1
MKI67 TWIST1 XRCC6 NBEAP1 FLG SYT14 CCDC8 TCF19 RAB11A MT-ND4 AHR SIPA1L1 NUMA1 BCL11A MIR155 PRKACA MIR93 INO80 CD44 FOXA2 NLRP2 KDM5B BRCA1 UPF1 TFB2M
GBA1 DYNC1I1 KCNG3 NFIB KRAS PMS2 TBX1 CD1A FASN LRTOMT AIRE RECQL5 UBN1 ERVW-1 RPA2 SATB1 MRE11 MYB IGF1R MCL1 KHDC3L H4C16 MCM3AP MCM7 OPA1
KLHL24 DCLRE1A NEK2 APOBEC3F CHEK1 FHIT PEA15 CD24 IFI16 FBXO5 MAPT KIN EHMT2 HSF1 ABCG8 XPC FOXR2 ANO10 CXCL8 DEFB103A TP53AIP1 ARNT RAD50 MDC1 XRN2
MCM10 HFM1 SRF CEP152 JUN MIR122 BLM GADD45A BTRC HMGA1 KCNG4 RPA1 RECQL4

Gene list: genome
A genome is the full genetic content of an organism, contained in either DNA or RNA (such as for viruses). (Experimental Factor Ontology, EFO_0004420)
